Set: abnormal kidney collecting duct morphology
Species: Mus musculus (genes given as human orthologs)
Database: Harmonizome dataset MPO Gene-Phenotype Associations
Description: any structural anomaly of the kidney ducts lined by simple cuboidal epithelium that collect urine from the distal convoluted tubules, merge and become larger as they descend from the renal cortex into the medulla, and respond to vasopressin and aldosterone to regulate water, electrolyte and acid-base balance; each cortical collecting duct joints with other ducts to make a medullary connecting duct, which eventually drains into a papillary duct, emptying urine into the renal pelvis for drainage into the ureter (Mammalian Phenotype Ontology, MP_0004754)
Link: http://www.informatics.jax.org/searches/Phat.cgi?id=MP:0004754
Set type: phenotype
Association: gene-phenotype associations from phenotyping studies of knockout mice
Measurement: association by various assays depending on phenotype

Genes (41):
- AGT (angiotensinogen)
- AKR1B1 (aldo-keto reductase family 1 member B)
- ANK3 (ankyrin 3)
- APRT (adenine phosphoribosyltransferase)
- AQP2 (aquaporin 2)
- ARHGDIA (Rho GDP dissociation inhibitor alpha)
- CD63 (CD63 molecule)
- DCHS1 (dachsous cadherin-related 1)
- DLG1 (discs large MAGUK scaffold protein 1)
- DLG5 (discs large MAGUK scaffold protein 5)
- EGFR (epidermal growth factor receptor)
- FAT4 (FAT atypical cadherin 4)
- FGF7 (fibroblast growth factor 7)
- FOXD1 (forkhead box D1)
- FOXI1 (forkhead box I1)
- GPC3 (glypican 3)
- HSD17B2 (hydroxysteroid 17-beta dehydrogenase 2)
- IGF2BP1 (insulin like growth factor 2 mRNA binding protein 1)
- ILK (integrin linked kinase)
- INVS (inversin)
- ITGA3 (integrin subunit alpha 3)
- KL (klotho)
- MKS1 (MKS transition zone complex subunit 1)
- MMP17 (matrix metallopeptidase 17)
- NEK8 (NIMA related kinase 8)
- NPHP3 (nephrocystin 3)
- PCCA (propionyl-CoA carboxylase subunit alpha)
- PKD1 (polycystin 1, transient receptor potential channel interacting)
- PKD2 (polycystin 2, transient receptor potential cation channel)
- PKHD1 (PKHD1 ciliary IPT domain containing fibrocystin/polyductin)
- PTGS2 (prostaglandin-endoperoxide synthase 2)
- RET (ret proto-oncogene)
- RHCG (Rh family C glycoprotein)
- SCTR (secretin receptor)
- STAG1 (STAG1 cohesin complex component)
- TFCP2L1 (transcription factor CP2 like 1)
- UMOD (uromodulin)
- UOX (urate oxidase (pseudogene))
- VAMP8 (vesicle associated membrane protein 8)
- WDPCP (WD repeat containing planar cell polarity effector)
- WNT9B (Wnt family member 9B)
